# Tricuspid atresia

Organism: Homo sapiens
Source: Human Phenotype Ontology gene annotations

Failure to develop of the tricuspid valve and thus lack of the normal connection between the right atrium and the right ventricle.

Genes with this phenotype in their diseases (12):
- ARVCF (ARVCF delta catenin family member): 22q11.2 deletion syndrome (ORPHA:567, occasional)
- COMT (catechol-O-methyltransferase): 22q11.2 deletion syndrome (ORPHA:567, occasional)
- GP1BB (glycoprotein Ib platelet subunit beta): 22q11.2 deletion syndrome (ORPHA:567, occasional)
- HIRA (histone cell cycle regulator): 22q11.2 deletion syndrome (ORPHA:567, occasional)
- JMJD1C (jumonji domain containing 1C): 22q11.2 deletion syndrome (ORPHA:567, occasional)
- MYCN (MYCN proto-oncogene, bHLH transcription factor): Feingold syndrome type 1 (OMIM:164280, 1/77); Feingold syndrome type 1 (ORPHA:391641, occasional)
- PLD1 (phospholipase D1): cardiac valvular defect, developmental (OMIM:212093, 2/6)
- RREB1 (ras responsive element binding protein 1): 22q11.2 deletion syndrome (ORPHA:567, occasional)
- SEC24C (SEC24 homolog C, COPII component): 22q11.2 deletion syndrome (ORPHA:567, occasional)
- TBX1 (T-box transcription factor 1): 22q11.2 deletion syndrome (ORPHA:567, occasional)
- TMEM260 (transmembrane protein 260): structural heart defects and renal anomalies syndrome (OMIM:617478, 1/4)
- UFD1 (ubiquitin recognition factor in ER associated degradation 1): 22q11.2 deletion syndrome (ORPHA:567, occasional)

Identifier: HP:0011662
Synonyms: Tricuspid valve atresia
Parent terms: is a Abnormal tricuspid valve morphology
